# histone deacetylase activity (h4-k16 specific)

Organism: Homo sapiens
Source: Harmonizome dataset GO Molecular Function Annotations
Set type: molecular function
Association: gene-molecular function associations from curated gene annotations
Measurement: association by literature curation

Catalysis of the reaction: histone H4 N6-acetyl-L-lysine (position 16) + H2O = histone H4 L-lysine (position 16) + acetate. This reaction represents the removal of an acetyl group from lysine at position 16 of the histone H4 protein. (Gene Ontology, GO_0034739)

Genes (13):
- HDAC1 (histone deacetylase 1)
- HDAC10 (histone deacetylase 10)
- HDAC11 (histone deacetylase 11)
- HDAC2 (histone deacetylase 2)
- HDAC3 (histone deacetylase 3)
- HDAC4 (histone deacetylase 4)
- HDAC5 (histone deacetylase 5)
- HDAC6 (histone deacetylase 6)
- HDAC7 (histone deacetylase 7)
- HDAC8 (histone deacetylase 8)
- HDAC9 (histone deacetylase 9)
- SIRT2 (sirtuin 2)
- SIRT7 (sirtuin 7)

Link: http://amigo.geneontology.org/amigo/term/GO:0034739
